Relations of Homo sapiens PHAF1 in curated interaction databases, through Pathway Commons

PHAF1 interacts with ANK3 (IntAct/BioGRID) [PMID 26186194, 28514442, 33961781]; APP (BioGRID) [PMID 21832049]; APPL1 (IntAct/BioGRID) [PMID 26186194, 28514442, 33961781]; ATXN3 (IntAct/BioGRID/HPRD) [PMID 16713569, 32814053]; AZGP1 (IntAct/BioGRID) [PMID 28514442, 33961781]; BCAS3 (IntAct/BioGRID) [PMID 25416956, 26186194, 28514442, 31515488, 33499712, 33961781]; BCAS4 (BioGRID) [PMID 25416956, 26186194, 28514442, 33499712, 33961781]; C22orf15 (BioGRID) [PMID 33961781]; CALML3 (IntAct/BioGRID) [PMID 26186194, 28514442]; CALML5 (IntAct/BioGRID) [PMID 26186194, 28514442]; CBFA2T2 (IntAct/BioGRID) [PMID 32296183]; CCDC102B (IntAct/BioGRID) [PMID 32296183]; CELA2B (IntAct/BioGRID) [PMID 26186194, 28514442]; CST6 (IntAct/BioGRID) [PMID 26186194, 28514442]; DYNC1LI1 (BioGRID) [PMID 28718761]; FBXO30 (IntAct/BioGRID) [PMID 26186194, 28514442, 33961781]; GAPDHS (BioGRID) [PMID 33961781]; GM2A (BioGRID) [PMID 26186194]; MAGEE1 (IntAct/BioGRID) [PMID 28514442, 33961781]; MASTL (IntAct/BioGRID) [PMID 26186194, 28514442, 33961781]; MPPED1 (IntAct/BioGRID) [PMID 32296183]; NEFH (IntAct/BioGRID) [PMID 26186194, 28514442, 33961781]; NEFL (BioGRID) [PMID 26186194]; NPBWR2 (IntAct/BioGRID) [PMID 32296183]; NUP35 (IntAct/BioGRID) [PMID 26186194, 28514442, 33961781].
PHAF1 interacts with OCRL (IntAct/BioGRID) [PMID 26186194, 28514442, 33961781]; POF1B (IntAct/BioGRID) [PMID 26186194, 28514442, 33961781]; POMP (IntAct/BioGRID) [PMID 26186194, 28514442, 33961781]; PPFIA1 (IntAct/BioGRID) [PMID 26186194, 28514442, 33961781]; PRKN (BioGRID) [PMID 35256949]; PRR5L (IntAct/BioGRID) [PMID 32296183]; PSMG1 (BioGRID) [PMID 33961781]; PSMG2 (IntAct/BioGRID) [PMID 26186194, 28514442, 33961781]; S100A7 (IntAct/BioGRID) [PMID 26186194, 28514442]; SBSN (IntAct/BioGRID) [PMID 26186194, 28514442, 33961781]; SERPINA3 (IntAct/BioGRID) [PMID 26186194, 28514442, 33961781]; SERPINB3 (IntAct/BioGRID) [PMID 26186194, 28514442, 33961781]; SERPINB4 (IntAct/BioGRID) [PMID 26186194, 28514442, 33961781]; SERPINB6 (BioGRID) [PMID 22939629]; STAU1 (BioGRID) [PMID 36232890]; SYCP2 (HPRD) [PMID 10846156]; TGM3 (IntAct/BioGRID) [PMID 26186194, 28514442, 33961781]; TOLLIP (IntAct/BioGRID) [PMID 32296183]; TSHZ2 (IntAct/BioGRID) [PMID 32296183]; VCL (BioGRID) [PMID 34079125]; WIPI1 (BioGRID) [PMID 33499712]; WIPI2 (IntAct/BioGRID) [PMID 26186194, 28514442, 33961781]; ZBTB16 (IntAct/BioGRID) [PMID 26186194, 28514442, 33961781].